Organism: Saccharomyces cerevisiae
Source: YeastEnrichr library GO Biological Process 2018
Set type: genes annotated to a Gene Ontology biological process

Genes (31):
AIR2, ALA1, DIM1, DUS1, DUS3, DUS4, IKI1, IME4, KAE1, MOD5, MRM1, MRM2, NCL1, NOP2, NOP56, PAP2, PUS4, PUS5, PUS7, RCM1, RRP9, SMM1, SPB1, TAD1, TAD2,
TAD3, TAN1, TGS1, THG1, TRM2, TRM7

Set: RNA modification (GO:0009451)
